# Body Fat Distribution

Organism: Homo sapiens
Source: Harmonizome dataset dbGAP Gene-Trait Associations
Set type: trait
Association: gene-trait associations curated from genetic association studies
Measurement: genetic association by data aggregation from genome-wide association and other genetic association studies

Deposits of ADIPOSE TISSUE throughout the body. The pattern of fat deposits in the body regions is an indicator of health status. Excess ABDOMINAL FAT increases health risks more than excess fat around the hips or thighs, therefore, WAIST-HIP RATIO is often used to determine health risks. (Experimental Factor Ontology, EFO_0004341)

Genes (57):
DLGAP1, CCND3, SCFD2, FGF14, MKLN1, CAMK4, ADARB2, DST, GALNTL6, ADPGK, BBX, FRY, ITPRID1, CCSER1, DAB1, LNX1, CSMD1, GAD2, CFAP99, GPR39, EBF1, SLF2, SHANK2, PTCHD4, EXOG,
ZFYVE28, PLCXD2, PHLDB2, CDK8, KRT76, ANKRD44, NSUN2, MEGF11, KALRN, HAPSTR1, LMTK2, AFF3, NFATC1, FARP1, SMARCA2, AVEN, NACC2, LMX1A, IRS2, NEO1, THRB, GCSAML, ADAMTS15, COL22A1, NT5DC4,
SPAG9, PCAT4, RFTN2, LDLRAD4, SLC39A10, CHCHD5, TNNI3K
